Organism: Homo sapiens
Source: Harmonizome dataset GO Molecular Function Annotations
Set type: molecular function
Association: gene-molecular function associations from curated gene annotations
Measurement: association by literature curation

Genes (89):
AEBP2, ASCL1, ASCL2, ATF3, BACH1, BATF3, BCL11A, BHLHE40, BHLHE41, CC2D1A, CC2D1B, CREBBP, CTCF, DACH1, DLX4, E2F8, EN1, ESRRA, ETS2, FOXO1, FOXP2, FOXP4, GATA1, GATA3, GCFC2,
GFI1, GLIS3, GZF1, HAND1, HES1, HES5, HHEX, HMGA2, HSF1, IFI16, INSM1, MKX, MXD1, MYPOP, MZF1, NACC2, NEUROG3, NFATC2, NFATC4, NFE2L3, NFIL3, NFX1, NFXL1, NKX3-2, NKX6-1,
NR1D1, NR2E1, OVOL1, PAXBP1, POU4F2, PPARA, PRDM1, PRDM5, RCOR1, RELA, REST, SCRT2, SKIL, SNAI1, SNAI2, SP3, SPI1, SREBF2, TBX2, TBX3, TCF21, TCF3, TFAP2A, TFAP2C, TGIF1,
YLPM1, YY1, ZBTB20, ZFP90, ZFPM1, ZFPM2, ZGPAT, ZKSCAN3, ZNF148, ZNF217, ZNF219, ZNF281, ZNF536, ZNF746

Gene list: rna polymerase ii core promoter proximal region sequence-specific dna binding transcription factor activity involved in negative regulation of transcription
Interacting selectively and non-covalently with a sequence of DNA that is in cis with and relatively close to a core promoter for RNA polymerase II (RNAP II) in order to stop, prevent, or reduce the frequency, rate or extent of transcription from an RNA polymerase II promoter. (Gene Ontology, GO_0001078)
Link: http://amigo.geneontology.org/amigo/term/GO:0001078
